Rasmussen encephalitis
Homo sapiens, Enrichr library Rare Diseases GeneRIF ARCHS4 Predictions

Set type: genes associated with a disease
Resource: https://www.ncbi.nlm.nih.gov/gene/about-generif

Genes (200):
ABCD1, ACSL1, ADA2, ADAM8, ADGRE2, ADORA2A, AMPD3, ANXA11, AOAH, AP5B1, APOBR, ARAP1, ARHGAP27, ARHGAP31, ARHGEF11, ARHGEF2, ARRB2, BCL3, C1QC, C3AR1, C5AR1, CASP5, CCR1, CCR5, CCRL2,
CD14, CD274, CD4, CD40, CD53, CD68, CEBPB, CHMP4B, CHST11, CHST15, CMPK2, CSF1R, CSF2RB, CSK, CTSH, CTSS, CTSZ, CYBA, CYBB, CYTH1, CYTH4, DHX58, DTX3L, EFHD2, EHBP1L1,
EHD1, ELF4, ELL, EMILIN2, EPSTI1, FCGRT, FGR, FMNL1, GAA, GAK, GBP2, GMIP, GNAI2, GPR84, GRAMD1A, GRINA, GRN, HCK, HCLS1, HELZ2, HLA-A, HLA-B, HLA-DRB1, HLA-E, ICAM1,
IFI30, IFI35, IFIH1, IFIT2, IFIT3, IFNGR2, IL10RA, IRF5, IRF7, ISY1-RAB43, ITGAX, LACTB, LAMP1, LAP3, LAPTM5, LCP1, LGALS9, LILRA6, LILRB1, LILRB2, LILRB3, LILRB4, LITAF, LRP10, LYN,
MAN2B1, MAPKAPK2, MGAT1, MOB3C, MPEG1, MSC, MVP, MX1, MX2, MYD88, MYO9B, NADK, NCF1, NCF1C, NCF2, NFKB1, NFKB2, NFKBIE, NINJ1, NOD2, NPL, NUCB1, OAS1, OAS2, OAS3,
OASL, OGFR, OSCAR, PARP10, PARP12, PARP14, PFKFB3, PIK3AP1, PIK3R5, PILRA, PIM3, PLAUR, PLCB2, PLEKHM2, PLEKHO1, PLEKHO2, PML, PNPLA6, PPM1M, PPP1R18, PRKCD, PSAP, PTAFR, PTPN1, RAB35,
RAB5C, RAPGEF1, RELB, RHOG, RIN3, RNF19B, RPS6KA1, RSAD2, SBNO2, SECTM1, SH3BP1, SIGLEC1, SIGLEC9, SIRPA, SLAMF7, SLC15A3, SLC2A6, SLC43A2, SMAP2, SPI1, SQOR, SRC, STAT6, STK40, STX11,
STXBP2, TAP1, TCIRG1, TEP1, TGFB1, THEMIS2, TICAM1, TLR2, TLR4, TLR8, TMBIM1, TMEM127, TNFAIP2, TNFRSF14, TNFRSF1A, TNFRSF1B, TNIP1, TOM1, TRAF1, TRIM25, TYMP, UNC93B1, VASP, ZC3H12A, ZNFX1
